Organism: Mus musculus
Source: TFLink, small-scale evidence

Targets (6):
- Bcl2 (B cell leukemia/lymphoma 2): chromatin immunoprecipitation assay, inferred by curator [GTRD, TRRUST]; PMID 29087512, 23762260, 27924024
- Cr2 (complement receptor 2): inferred by curator [TRRUST]; PMID 19487031, 29087512
- Il4 (interleukin 4): chromatin immunoprecipitation assay, inferred by curator [GTRD, TRRUST]; PMID 21799768, 29087512, 27924024
- Nanog (Nanog homeobox): inferred by curator [TRRUST]; PMID 29087512, 23762260
- Nes (nestin): inferred by curator [TRRUST]; PMID 29087512, 23762260
- Spi1 (Spi-1 proto-oncogene): inferred by curator [TRRUST]; PMID 17694175, 29087512

Transcription factor: Satb1 (special AT-rich sequence binding protein 1)
